GO term: U6 snRNA (adenine(43)-N6)-methyltransferase activity
Species: Sus scrofa
Database: Gene Ontology annotations
Description: Catalysis of the reaction: adenosine in U6 snRNA + S-adenosyl-L-methionine = H+ + N(6)-methyladenosine in U6 snRNA + S-adenosyl-L-homocysteine.
Identifier: GO:0120048
Synonyms: U6 snRNA m(6)A methyltransferase activity
Parent terms: is a snRNA methyltransferase activity
Aspect: molecular function
Evidence codes: IBA biological aspect of ancestor; IEA electronic annotation

Genes annotated directly (1):
- METTL16 (methyltransferase 16, RNA N6-adenosine): enables, IBA; IEA
